Organism: Escherichia coli K-12
Source: Gene Ontology annotations
Aspect: molecular function
Evidence codes: IBA biological aspect of ancestor; IDA direct assay; IEA electronic annotation

Genes annotated directly (1):
- hisS: enables, IDA PMID:4591623; IEA; IBA

GO term: histidine-tRNA ligase activity
Catalysis of the reaction: ATP + L-histidine + tRNA(His) = AMP + diphosphate + L-histidyl-tRNA(His).
Identifier: GO:0004821
Synonyms: histidyl-tRNA synthetase activity
Parent terms: is a aminoacyl-tRNA ligase activity
